# mmu-miR-3063-3p

Organism: Mus musculus
Source: DIANA-TarBase v9

Targets supported by HITS-CLIP (14):
Atr, Rars1, Angptl2, Smg7, Zmynd11, Hif1a, Rrm2, Cox8a, Capza2, Bri3bp, Ccn1, Pkp1, Bcas2, Zkscan1
